Organism: Gallus gallus
Source: Gene Ontology annotations
Aspect: biological process
Evidence codes: IEA electronic annotation

Genes annotated directly (1):
- RDX (radixin): involved in, IEA

GO term: regulation of postsynaptic neurotransmitter receptor diffusion trapping
Any process that modulates the frequency, rate or extent of postsynaptic neurotransmitter receptor diffusion trapping.
Identifier: GO:0150054
Parent terms: is a regulation of cellular localization; is a regulation of biological quality; is a regulation of receptor localization to synapse
Regulates: regulates postsynaptic neurotransmitter receptor diffusion trapping
